Organism: Mus musculus
Source: miEAA, miRTarBase mature

microRNAs (13):
- mmu-let-7e-5p
- mmu-miR-182-5p
- mmu-miR-1b-5p
- mmu-miR-203-3p
- mmu-miR-27a-3p
- mmu-miR-3097-5p
- mmu-miR-425-5p
- mmu-miR-466b-3p
- mmu-miR-466c-3p
- mmu-miR-466f-3p
- mmu-miR-466m-3p
- mmu-miR-466o-3p
- mmu-miR-466p-3p

microRNA set: Tlr4
